# epidermis (part 2 of 2)

Organism: Mus musculus
Source: Alliance of Genome Resources curated wild-type expression
Aspect: anatomical structure

Genes expressed here, continued:
- Lama5: (TS23, RNA in situ) PMID:21267068
- Lamb3: (TS22, immunohistochemistry) PMID:7898049; (TS28, immunohistochemistry) PMID:7898049
- Lamc1: (TS25, immunohistochemistry) PMID:17462874; (TS28, immunohistochemistry) PMID:17462874; 1 more
- Lamc2: (TS20, RNA in situ) PMID:8081888; (TS24, RNA in situ) PMID:8081888; 1 more
- Large2: (TS23, RNA in situ) PMID:21267068
- Lats2: (TS28, knock-in reporter)
- Lce1b: (TS24, RT-PCR) PMID:21930775
- Lce3c: (TS24, RT-PCR) PMID:21930775
- Lef1: (TS21, immunohistochemistry) PMID:23029304; (TS21, immunohistochemistry) PMID:7958926; 3 more
- Lgals3: (TS23, RNA in situ) PMID:7655085; (TS23, immunohistochemistry) PMID:7655085; 2 more
- Lgals7: (TS24, RNA in situ) PMID:10410902; (TS22, RNA in situ) PMID:10410902; 1 more
- Lgr6: (TS28, knock-in reporter) PMID:23954751; (TS28, knock-in reporter) PMID:20223988
- Lhfpl6: (TS23, RNA in situ) PMID:21267068
- Limk1: (TS26, immunohistochemistry) PMID:21167960; (TS24, immunohistochemistry) PMID:21167960; 1 more
- Limk2 (LIM domain kinase 2): (TS23, RNA in situ) PMID:21267068; (TS28, immunohistochemistry) PMID:16399995
- Liph: (TS23, RNA in situ) PMID:21267068
- Lmbr1l: (TS28, knock-in reporter)
- Lmna (lamin A): (TS24, immunohistochemistry) PMID:2680424; (TS25, immunohistochemistry) PMID:2680424; 4 more
- Loricrin: (TS27, immunohistochemistry) PMID:15922673; (TS27, immunohistochemistry) PMID:21930775; 36 more
- Lpar3: (TS23, RNA in situ) PMID:21267068
- Lrig1: (TS28, knock-in reporter) PMID:30323305; (TS28, immunohistochemistry) PMID:30323305
- Luzp1: (TS23, RNA in situ) PMID:21267068
- Lypd3: (TS23, RNA in situ) PMID:21267068
- M6pr: (TS25, RNA in situ) PMID:1319896
- Map3k12: (TS23, RNA in situ) PMID:9010475; (TS25, RNA in situ) PMID:9010475
- Map3k5: (TS25, immunohistochemistry) PMID:9367868
- Map7: (TS28, RNA in situ) PMID:9745708; (TS26, RNA in situ) PMID:9745708; 1 more
- Mapk1: (TS25, immunohistochemistry) PMID:25547114; (TS25, immunohistochemistry) PMID:31410202; 1 more
- Mapk14: (TS25, immunohistochemistry) PMID:31410202; (TS24, immunohistochemistry) PMID:20513444
- Mapk3: (TS23, immunohistochemistry) PMID:20513444; (TS25, immunohistochemistry) PMID:31410202; 1 more
- Mapk8: (TS25, immunohistochemistry) PMID:31410202
- Mapk9: (TS24, immunohistochemistry) PMID:20513444
- Mapkapk2: (TS28, knock-in reporter)
- Mapkapk3: (TS23, RNA in situ) PMID:21267068
- Mc1r (melanocortin 1 receptor): (TS25, RNA in situ) PMID:29316344
- Meis2: (TS21, RNA in situ) PMID:9337137
- Mfge8: (TS27, RNA in situ) PMID:15951990; (TS23, RT-PCR) PMID:15951990; 6 more
- Mgst1: (TS23, RNA in situ) PMID:21267068
- Mir200b: (TS21, RNA in situ) PMID:24627491
- Mir203: (TS23, RNA in situ) PMID:23571213; (TS25, RNA in situ) PMID:23571213
- Mir204: (TS23, RNA in situ) PMID:21267068
- Mitf: (TS24, RNA in situ) PMID:9510032
- Mki67: (TS27, immunohistochemistry) PMID:18805411; (TS27, immunohistochemistry) PMID:10431239; 14 more
- Mlkl: (TS27, immunohistochemistry) PMID:37576598
- Mmp11: (TS23, RNA in situ) PMID:21267068
- Mmp9: (TS28, immunohistochemistry) PMID:28068897; (TS21, immunohistochemistry) PMID:28068897
- Mrc1 (mannose receptor, C type 1): (TS28, immunohistochemistry) PMID:9560474; (TS24, immunohistochemistry) PMID:9560474; 1 more
- Mrgprd: (TS28, knock-in reporter) PMID:17553423
- Msi1: (TS28, immunohistochemistry) PMID:16400011; (TS22, immunohistochemistry) PMID:16400011
- Msi2: (TS26, immunohistochemistry) PMID:16400011; (TS27, immunohistochemistry) PMID:16400011; 2 more
- Mst1r: (TS24, RNase protection) PMID:8545120
- Mt1: (TS23, RNA in situ) PMID:21267068
- Mtdh: (TS20, immunohistochemistry) PMID:20736086; (TS22, immunohistochemistry) PMID:20736086; 2 more
- Mtmr1: (TS28, knock-in reporter)
- Mtx1: (TS23, RNA in situ) PMID:21267068
- Mxd1: (TS25, RNA in situ) PMID:8521822; (TS28, RNA in situ) PMID:7896882; 2 more
- Mxd3: (TS25, RNA in situ) PMID:8521822
- Mxd4: (TS25, RNA in situ) PMID:8521822
- Mxi1: (TS22, RNA in situ) PMID:8521822; (TS25, RNA in situ) PMID:8521822
- Myc: (TS20, immunohistochemistry) PMID:18039967; (TS25, RNA in situ) PMID:8521822; 1 more
- Myot: (TS24, RNA in situ) PMID:11335118; (TS24, immunohistochemistry) PMID:11335118
- Ncam1: (TS24, immunohistochemistry) PMID:7544943; (TS25, immunohistochemistry) PMID:7544943; 1 more
- Ncoa3: (TS23, RNA in situ) PMID:11087842
- Ndnf (neuron-derived neurotrophic factor): (TS24, immunohistochemistry) PMID:18757743
- Ndrg2: (TS25, immunohistochemistry) PMID:16520977; (TS22, immunohistochemistry) PMID:16520977
- Nectin4: (TS23, RNA in situ) PMID:21267068
- Neurl1a (neuralized E3 ubiquitin protein ligase 1A): (TS26, RNA in situ) PMID:11997106
- Nf1: (TS21, immunohistochemistry) PMID:8314000
- Nf2: (TS23, immunohistochemistry) PMID:8930405
- Nfe2l2 (nuclear factor, erythroid derived 2, like 2): (TS23, immunohistochemistry) PMID:23237955; (TS24, immunohistochemistry) PMID:23237955; 2 more
- Nhs: (TS20, immunohistochemistry) PMID:19447104; (TS26, immunohistochemistry) PMID:19447104
- Nid1: (TS22, immunohistochemistry) PMID:15623520; (TS27, immunohistochemistry) PMID:9151677
- Notch1: (TS23, RNA in situ) PMID:21267068; (TS21, RNA in situ) PMID:1425352
- Npnt (nephronectin): (TS21, immunohistochemistry) PMID:11470831; (TS24, RNA in situ) PMID:11546798
- Nr2f2: (TS28, immunohistochemistry) PMID:37576598
- Nr3c1: (TS26, western) PMID:28650975; (TS26, immunohistochemistry) PMID:28650975
- Nrarp: (TS23, RNA in situ) PMID:21267068
- Nrg1: (TS22, immunohistochemistry) PMID:17960183; (TS20, immunohistochemistry) PMID:17960183; 1 more
- Nrg2: (TS22, immunohistochemistry) PMID:17960183; (TS21, immunohistochemistry) PMID:17960183; 2 more
- Nrg3: (TS22, immunohistochemistry) PMID:17960183; (TS20, immunohistochemistry) PMID:17960183
- Nrg4: (TS22, immunohistochemistry) PMID:17960183; (TS20, immunohistochemistry) PMID:17960183; 1 more
- Nsdhl: (TS27, immunohistochemistry) PMID:19631568; (TS24, immunohistochemistry) PMID:19631568
- Nt5c2: (TS23, RNA in situ) PMID:21267068
- Ntf3: (TS21, knock-in reporter) PMID:8982156
- Ntn1: (TS22, RNA in situ) PMID:8978605
- Ntrk2: (TS20, RNA in situ) PMID:18760367
- Nuak1: (TS22, knock-in reporter) PMID:16715502; (TS20, knock-in reporter) PMID:16715502; 1 more
- Nup210: (TS21, RNA in situ) PMID:10469352
- Olig2 (oligodendrocyte transcription factor 2): (TS23, RNA in situ) PMID:21267068
- Orai1: (TS28, immunohistochemistry) PMID:26178077
- Orai2: (TS27, immunohistochemistry) PMID:26178077
- Ovol1: (TS23, RNA in situ) PMID:21267068
- P2rx3: (TS22, immunohistochemistry) PMID:12351197
- Pak1 (p21 (RAC1) activated kinase 1): (TS24, immunohistochemistry) PMID:12950086; (TS27, immunohistochemistry) PMID:31410202
- Pard3: (TS25, immunohistochemistry) PMID:25016959
- Pard6g: (TS23, RNA in situ) PMID:21267068
- Parm1: (TS23, RNA in situ) PMID:21267068
- Pax3: (TS23, immunohistochemistry) PMID:16316407; (TS20, immunohistochemistry) PMID:16029418; 1 more
- Pbx1: (TS21, immunohistochemistry) PMID:11566859
- Pcna: (TS25, immunohistochemistry) PMID:25209981; (TS26, immunohistochemistry) PMID:25209981; 2 more
- Pcsk6: (TS24, RNA in situ) PMID:8698813
- Pdcd1lg2: (TS20, immunohistochemistry) PMID:23090063; (TS26, immunohistochemistry) PMID:23090063; 1 more
- Pdcd4: (TS23, RNA in situ) PMID:21267068
- Pdgfa: (TS23, RNA in situ) PMID:21267068; (TS22, knock-in reporter) PMID:25166724; 1 more
- Pdgfc: (TS22, RNA in situ) PMID:10960785
- Perp: (TS22, immunohistochemistry) PMID:15797384; (TS23, immunohistochemistry) PMID:15797384; 7 more
- Pgap2: (TS24, knock-in reporter) PMID:31232685
- Phf6: (TS24, immunohistochemistry) PMID:17698420; (TS20, immunohistochemistry) PMID:17698420; 1 more
- Phpt1: (TS22, immunohistochemistry) PMID:19396692
- Phyhip: (TS23, RNA in situ) PMID:21267068
- Pknox2: (TS20, immunohistochemistry) PMID:12412021
- Pkp1: (TS25, immunohistochemistry) PMID:9847250; (TS27, western) PMID:23108156; 1 more
- Pkp3: (TS27, western) PMID:23108156
- Pla2g4a: (TS23, RNA in situ) PMID:21267068
- Plbd1: (TS23, RNA in situ) PMID:21267068
- Plcd3: (TS23, RNA in situ) PMID:21267068
- Plxdc2: (TS23, RNA in situ) PMID:21267068
- Plxna3: (TS22, RNA in situ) PMID:15661641
- Plxnb1: (TS22, RNA in situ) PMID:15661641
- Plxnb2: (TS22, RNA in situ) PMID:15661641
- Pnn: (TS23, immunohistochemistry) PMID:16427813; (TS20, immunohistochemistry) PMID:16427813; 4 more
- Pnpla1: (TS26, RT-PCR) PMID:31356814
- Pof1b: (TS28, RNA in situ) PMID:17123869; (TS24, RNA in situ) PMID:17123869; 1 more
- Polk: (TS28, RNA in situ) PMID:12509270
- Pomc (pro-opiomelanocortin-alpha): (TS21, immunohistochemistry) PMID:29316344
- Popdc1 (popeye domain cAMP effector 1): (TS20, immunohistochemistry) PMID:16538658; (TS25, immunohistochemistry) PMID:16538658; 1 more
- Postn (periostin, osteoblast specific factor): (TS25, RNA in situ) PMID:20531985
- Ppl: (TS23, RNA in situ) PMID:21267068
- Ppm1g (protein phosphatase 1G (formerly 2C), magnesium-dependent, gamma isoform): (TS28, knock-in reporter)
- Prkci: (TS22, RNA in situ) PMID:16931174; (TS20, RNA in situ) PMID:16931174; 1 more
- Prkcz: (TS20, RNA in situ) PMID:16931174
- Prkd3: (TS22, immunohistochemistry) PMID:18439271; (TS24, immunohistochemistry) PMID:18439271
- Prox1: (TS28, immunohistochemistry) PMID:37576598
- Prss8: (TS27, RT-PCR) PMID:16980306; (TS27, western) PMID:16980306
- Psca: (TS22, RNA in situ) PMID:11238029
- Psmd8: (TS23, RNA in situ) PMID:21267068
- Ptch1: (TS26, RNA in situ) PMID:9811851
- Ptch2: (TS26, RNA in situ) PMID:9811851
- Pten: (TS25, RNA in situ) PMID:10381580; (TS24, immunohistochemistry) PMID:9990064
- Ptf1a: (TS23, RNA in situ) PMID:8861960
- Ptges3: (TS26, immunohistochemistry) PMID:28650975; (TS26, western) PMID:28650975
- Ptgs2: (TS21, immunohistochemistry) PMID:14632179; (TS23, immunohistochemistry) PMID:14632179
- Ptk6: (TS23, RNA in situ) PMID:7838533
- Ptk7 (PTK7 protein tyrosine kinase 7): (TS26, RT-PCR) PMID:20643356
- Ptpn13 (protein tyrosine phosphatase, non-receptor type 13): (TS24, RNA in situ) PMID:8749712
- Ptpn23: (TS24, knock-in reporter) PMID:19378249; (TS28, knock-in reporter) PMID:19378249
- Ptprc: (TS28, immunohistochemistry) PMID:33542915; (TS27, immunohistochemistry) PMID:33542915
- Pygo2: (TS24, RNA in situ) PMID:15234002; (TS23, RNA in situ) PMID:15234002; 4 more
- R3hcc1l: (TS23, RNA in situ) PMID:21267068
- Rab25: (TS23, RNA in situ) PMID:21267068
- Rab3d (RAB3D, member RAS oncogene family): (TS23, RNA in situ) PMID:21267068
- Rala: (TS22, RNA in situ) PMID:11025226; (TS24, RNA in situ) PMID:11025226
- Ralb: (TS24, RNA in situ) PMID:11025226
- Rara: (TS27, immunohistochemistry) PMID:9240560
- Rarb (retinoic acid receptor, beta): (TS27, immunohistochemistry) PMID:9240560
- Rarg: (TS22, RNA in situ) PMID:1966045
- Rassf7: (TS23, RNA in situ) PMID:21267068
- Rassf9: (TS23, RNA in situ) PMID:21267068
- Rela: (TS26, immunohistochemistry) PMID:11567019
- Rhou: (TS24, immunohistochemistry) PMID:31556874
- Rhov: (TS23, RNA in situ) PMID:21267068
- Ripk4: (TS23, RNA in situ) PMID:21267068
- Rmp64: (TS23, RNA in situ) PMID:21267068
- Rnaseh2a: (TS21, immunohistochemistry) PMID:22579044
- Rnaseh2b: (TS21, immunohistochemistry) PMID:22579044
- Rnaseh2c (ribonuclease H2, subunit C): (TS21, immunohistochemistry) PMID:22579044
- Rock2: (TS23, immunohistochemistry) PMID:16098146
- Rpl21: (TS26, RNA in situ) PMID:20043235
- Rps27: (TS24, RT-PCR) PMID:21930775
- Rtn1: (TS27, immunohistochemistry) PMID:33542915; (TS28, immunohistochemistry) PMID:33542915
- Rxra: (TS24, RNA in situ) PMID:8199055
- S100a10: (TS23, RNA in situ) PMID:21267068
- S100a14: (TS23, RNA in situ) PMID:21267068
- S100a16: (TS23, RNA in situ) PMID:21267068
- S100a9: (TS24, RT-PCR) PMID:21930775
- Satb1: (TS24, immunohistochemistry) PMID:21930775; (TS23, RNA in situ) PMID:21267068; 1 more
- Sbsn: (TS25, RNA in situ) PMID:12228223; (TS27, immunohistochemistry) PMID:32884021; 1 more
- Scel: (TS28, western) PMID:11112355; (TS25, immunohistochemistry) PMID:11112355; 1 more
- Scn5a: (TS23, RNA in situ) PMID:21267068
- Scrib: (TS26, RT-PCR) PMID:20643356
- Sdc1 (syndecan 1): (TS21, immunohistochemistry) PMID:19427408; (TS23, immunohistochemistry) PMID:9226036; 5 more
- Sdcbp (syndecan binding protein): (TS26, immunohistochemistry) PMID:23180153; (TS22, immunohistochemistry) PMID:23180153; 1 more
- Sdr42e1 (short chain dehydrogenase/reductase family 42E, member 1): (TS23, RNA in situ) PMID:21267068
- Sebox: (TS27, RNA in situ) PMID:10922053
- Sema3f: (TS23, RNA in situ) PMID:26319580
- Serpinb10: (TS23, RNA in situ) PMID:21267068
- Serpinb2: (TS26, immunohistochemistry) PMID:8902998; (TS28, immunohistochemistry) PMID:8902998; 1 more
- Serpinb5: (TS23, RNA in situ) PMID:21267068
- Set: (TS26, RNA in situ) PMID:11931383
- Sfn: (TS26, RT-PCR) PMID:24075906; (TS26, immunohistochemistry) PMID:19626033
- Sgpl1: (TS20, immunohistochemistry) PMID:23041657; (TS23, immunohistochemistry) PMID:23041657; 1 more
- Shc1: (TS24, immunohistochemistry) PMID:21117147
- Shc2: (TS24, immunohistochemistry) PMID:21117147
- Shc3: (TS24, immunohistochemistry) PMID:21117147
- Shc4: (TS25, immunohistochemistry) PMID:21117147; (TS24, immunohistochemistry) PMID:21117147; 2 more
- Shh: (TS22, RNA in situ) PMID:8579575
- Sik1: (TS23, RNA in situ) PMID:21267068
- Slc16a1: (TS23, RNA in situ) PMID:21267068
- Slc27a4: (TS23, RNA in situ) PMID:23271751; (TS27, RNA in situ) PMID:23271751
- Slc39a1: (TS25, RNA in situ) PMID:10610721
- Slc40a1: (TS28, knock-in reporter)
- Slc6a9: (TS28, knock-in reporter)
- Slc9a6: (TS28, knock-in reporter)
- Slk (STE20-like kinase): (TS22, knock-in reporter) PMID:24868594
- Smad2: (TS21, immunohistochemistry) PMID:28700594; (TS22, immunohistochemistry) PMID:28700594
- Smad3: (TS22, immunohistochemistry) PMID:12815624
- Smarcad1: (TS23, knock-in reporter) PMID:1489724; (TS23, RNA in situ) PMID:1489724
- Smoc2: (TS28, immunohistochemistry) PMID:18582461; (TS28, western) PMID:18582461
- Snai2: (TS20, immunohistochemistry) PMID:20147965
- Snip1: (TS26, immunohistochemistry) PMID:11567019
- Snx31: (TS23, RNA in situ) PMID:21267068
- Sod1: (TS24, RNA in situ) PMID:17786570
- Sostdc1: (TS23, RNA in situ) PMID:21267068; (TS22, RNA in situ) PMID:14623234
- Sox10: (TS24, knock-in reporter) PMID:23333945; (TS23, knock-in reporter) PMID:23333945
- Sox18: (TS28, immunohistochemistry) PMID:37576598
- Sox21: (TS28, knock-in reporter) PMID:19470461; (TS28, immunohistochemistry) PMID:19470461
- Sp1: (TS21, immunohistochemistry) PMID:24627491
- Spag1: (TS24, northern) PMID:10527845; (TS22, northern) PMID:10527845; 1 more
- Spint2: (TS23, RNA in situ) PMID:21267068
- Sprr1a: (TS22, immunohistochemistry) PMID:31410202; (TS24, immunohistochemistry) PMID:17673451; 2 more
- Sprr1b: (TS22, immunohistochemistry) PMID:31410202; (TS25, immunohistochemistry) PMID:31410202; 1 more
- Sprr2d: (TS23, immunohistochemistry) PMID:31410202; (TS25, immunohistochemistry) PMID:31410202; 1 more
- Sprr2g: (TS23, immunohistochemistry) PMID:31410202; (TS22, immunohistochemistry) PMID:31410202; 1 more
- Sptlc1: (TS26, western) PMID:24293640
- Sptlc3: (TS23, RNA in situ) PMID:21267068
- Ssh3: (TS22, RNA in situ) PMID:14531860
- St14: (TS24, knock-in reporter) PMID:16980306
- Stam2: (TS23, RNA in situ) PMID:21267068
- Stk40: (TS23, RNA in situ) PMID:21267068
- Stxbp2: (TS23, RNA in situ) PMID:21267068
- Sun1: (TS23, immunohistochemistry) PMID:33779546
- Sun2: (TS23, immunohistochemistry) PMID:33779546
- Supv3l1 (suppressor of var1, 3-like 1 (S. cerevisiae)): (TS28, knock-in reporter) PMID:19937380
- Sv2b: (TS23, RNA in situ) PMID:21267068
- Svil (supervillin): (TS23, RNA in situ) PMID:21267068
- Tacstd2: (TS22, RNA in situ) PMID:15556938; (TS23, RNA in situ) PMID:21267068
- Tcf12: (TS24, RNA in situ) PMID:36330928; (TS22, RNA in situ) PMID:36330928
- Tcf3: (TS24, RNA in situ) PMID:36330928; (TS22, RNA in situ) PMID:36330928
- Tcf4: (TS22, RNA in situ) PMID:36330928; (TS24, RNA in situ) PMID:36330928
- Tdg: (TS26, RNA in situ) PMID:9794235
- Tead3: (TS25, RNA in situ) PMID:9671946
- Terf2: (TS24, RT-PCR) PMID:21930775
- Tfap2a (transcription factor AP-2, alpha): (TS20, RNA in situ) PMID:7750631; (TS20, RNA in situ) PMID:1989904; 2 more
- Tfap2b (transcription factor AP-2 beta): (TS21, RNA in situ) PMID:7555706
- Tff3: (TS23, immunohistochemistry) PMID:28485250; (TS22, immunohistochemistry) PMID:28485250
- Tgfb1: (TS22, immunohistochemistry) PMID:1955457; (TS26, immunohistochemistry) PMID:27665369; 1 more
- Tgfb2: (TS25, immunohistochemistry) PMID:1955457; (TS23, immunohistochemistry) PMID:1955457; 1 more
- Tgfb3: (TS25, immunohistochemistry) PMID:1955457; (TS22, immunohistochemistry) PMID:1955457
- Tgfbr2: (TS22, RNA in situ) PMID:8119124
- Tgm1: (TS22, immunohistochemistry) PMID:23896968; (TS24, immunohistochemistry) PMID:23896968; 1 more
- Tgm3: (TS24, RNA in situ) PMID:15740639; (TS21, RNA in situ) PMID:15740639; 2 more
- Tgs1: (TS24, immunohistochemistry) PMID:22982455
- Them5: (TS23, RNA in situ) PMID:21267068
- Tiam1: (TS23, RNA in situ) PMID:21267068
- Tjp1: (TS23, immunohistochemistry) PMID:31410202; (TS22, immunohistochemistry) PMID:16538658; 2 more
- Tle3: (TS24, RNA in situ) PMID:8989517
- Tmem79: (TS23, RNA in situ) PMID:21267068
- Tmprss13: (TS28, knock-in reporter)
- Tnc: (TS26, immunohistochemistry) PMID:10409496
- Tnf: (TS26, RT-PCR) PMID:19414552
- Tnfrsf18: (TS23, immunohistochemistry) PMID:16155000; (TS27, immunohistochemistry) PMID:16155000
- Tnfrsf19: (TS21, RNA in situ) PMID:10764796
- Tor1aip2: (TS27, RNA in situ) PMID:20623326
- Tpbg: (TS22, immunohistochemistry) PMID:15977177; (TS23, immunohistochemistry) PMID:15977177; 1 more
- Tpi1: (TS22, RNA in situ) PMID:17626619
- Tprg1: (TS28, RNA in situ) PMID:18256694; (TS25, RNA in situ) PMID:18256694
- Trim59: (TS22, immunohistochemistry) PMID:23048060
- Trmt10c: (TS23, RNA in situ) PMID:21267068
- Trp63: (TS24, immunohistochemistry) PMID:21930775; (TS24, immunohistochemistry) PMID:23775923; 12 more
- Trps1 (transcriptional repressor GATA binding 1): (TS23, immunohistochemistry) PMID:18054290; (TS20, RT-PCR) PMID:18054290; 4 more
- Tsc22d1 (TSC22 domain family, member 1): (TS25, RNA in situ) PMID:10473130
- Tsku: (TS20, knock-in reporter) PMID:22995554
- Tslp: (TS26, immunohistochemistry) PMID:19414552
- Tspyl2: (TS21, immunohistochemistry) PMID:12619135; (TS24, immunohistochemistry) PMID:12619135; 3 more
- Ttc22: (TS23, RNA in situ) PMID:21267068
- Twist1 (twist basic helix-loop-helix transcription factor 1): (TS26, immunohistochemistry) PMID:27756203; (TS24, immunohistochemistry) PMID:27756203
- Twist2: (TS23, RNA in situ) PMID:21267068
- Upk1b: (TS23, RNA in situ) PMID:21267068
- Uqcrh: (TS23, RNA in situ) PMID:21267068
- Usp2: (TS24, immunohistochemistry) PMID:14686789; (TS21, immunohistochemistry) PMID:14686789
- Usp48 (ubiquitin specific peptidase 48): (TS26, immunohistochemistry) PMID:25575566
- Vangl2: (TS26, RT-PCR) PMID:20643356; (TS24, immunohistochemistry) PMID:16962386
- Vsnl1: (TS21, immunohistochemistry) PMID:22138150; (TS25, immunohistochemistry) PMID:22138150
- Vwa2: (TS27, RNA in situ) PMID:14506275; (TS22, immunohistochemistry) PMID:24232570
- Wbp2: (TS25, immunohistochemistry) PMID:28332498
- Wls: (TS23, immunohistochemistry) PMID:23029304; (TS28, immunohistochemistry) PMID:23029304; 2 more
- Wnt10a: (TS23, RNA in situ) PMID:21267068; (TS22, RNA in situ) PMID:11520664
- Wnt10b: (TS20, RNA in situ) PMID:12668638; (TS22, immunohistochemistry) PMID:23307470; 1 more
- Wnt16: (TS22, RNA in situ) PMID:11520664
- Wnt3: (TS21, RNA in situ) PMID:24852367; (TS22, RNA in situ) PMID:11520664; 1 more
- Wnt4: (TS22, RNA in situ) PMID:11520664
- Wnt5a: (TS23, immunohistochemistry) PMID:23029304
- Wnt6: (TS22, RNA in situ) PMID:11520664
- Wnt7a: (TS22, RNA in situ) PMID:11520664
- Wnt7b: (TS22, RNA in situ) PMID:11520664; (TS23, RNA in situ) PMID:21267068
- Wnt9b: (TS24, RNA in situ) PMID:12573259
- Yap1: (TS25, immunohistochemistry) PMID:28332498
- Zfp750: (TS23, RNA in situ) PMID:21267068

Further genes annotated to more specific terms (79):
- Prdm1 (PR domain containing 1, with ZNF domain)
- Krt36 (keratin 36)
- Ptgs1 (prostaglandin-endoperoxide synthase 1)
- Ager (advanced glycosylation end product-specific receptor)
- Krt76 (keratin 76)
- Gdf10 (growth differentiation factor 10)
- Cdh2 (cadherin 2)
- Klk8 (kallikrein related-peptidase 8)
- Foxi3 (forkhead box I3)
- Tmem26 (transmembrane protein 26)
- Tbx3 (T-box 3)
- Fosb (Fos B proto-oncogene, AP-1 transcription factor subunit)
- Ccl9 (C-C motif chemokine ligand 9)
- Spry4 (sprouty RTK signaling antagonist 4)
- Tfdp1 (transcription factor Dp 1)
- Gja5 (gap junction protein, alpha 5)
- Cyfip2 (cytoplasmic FMR1 interacting protein 2)
- Gclc (glutamate-cysteine ligase, catalytic subunit)
- Psmd12 (proteasome (prosome, macropain) 26S subunit, non-ATPase, 12)
- Btg1 (BTG anti-proliferation factor 1)
- Stx19 (syntaxin 19)
- Megf9 (multiple EGF-like-domains 9)
- Timp3 (tissue inhibitor of metalloproteinase 3)
- Ecm1 (extracellular matrix protein 1)
- Acta2 (actin alpha 2, smooth muscle, aorta)
- Sox2 (SRY (sex determining region Y)-box 2)
- Nog (noggin)
- Dmrt2 (doublesex and mab-3 related transcription factor 2)
- Arl3 (ADP-ribosylation factor-like 3)
- Sftpd (surfactant associated protein D)
- Hmgb1 (high mobility group box 1)
- Bcl11a (BCL11 transcription factor A)
- Slc2a1 (solute carrier family 2 (facilitated glucose transporter), member 1)
- Abcf1 (ATP-binding cassette, sub-family F member 1)
- Spry2 (sprouty RTK signaling antagonist 2)
- Zbtb7b (zinc finger and BTB domain containing 7B)
- Arhgap29 (Rho GTPase activating protein 29)
- Epha1 (Eph receptor A1)
- Zfhx4 (zinc finger homeodomain 4)
- Krt20 (keratin 20)
- Rspo2 (R-spondin 2)
- Atp1a1 (ATPase, Na+/K+ transporting, alpha 1 polypeptide)
- Col28a1 (collagen, type XXVIII, alpha 1)
- Znrf3 (zinc and ring finger 3)
- Mapk13 (mitogen-activated protein kinase 13)
- Esrp1 (epithelial splicing regulatory protein 1)
- Mir34a (microRNA 34a)
- Spry1 (sprouty RTK signaling antagonist 1)
- Gjc1 (gap junction protein, gamma 1)
- Marveld2 (MARVEL (membrane-associating) domain containing 2)
- Ndel1 (nudE neurodevelopment protein 1 like 1)
- Cxcl14 (C-X-C motif chemokine ligand 14)
- Nebl (nebulette)
- Gjb3 (gap junction protein, beta 3)
- Crabp2 (cellular retinoic acid binding protein II)
- Sox9 (SRY (sex determining region Y)-box 9)
- Stxbp6 (syntaxin binding protein 6 (amisyn))
- Hes1 (hes family bHLH transcription factor 1)
- Rpl10 (ribosomal protein L10)
- Pafah1b1 (platelet-activating factor acetylhydrolase, isoform 1b, subunit 1)
- Jund (jun D proto-oncogene, AP-1 transcription factor subunit)
- Cst6 (cystatin E/M)
- Col18a1 (collagen, type XVIII, alpha 1)
- Ppp1r1a (protein phosphatase 1, regulatory inhibitor subunit 1A)
- Phex (phosphate regulating endopeptidase homolog, X-linked)
- S100a4 (S100 calcium binding protein A4)
- Krt75 (keratin 75)
- Lmo4 (LIM domain only 4)
- Jag2 (jagged 2)
- Daam2 (dishevelled associated activator of morphogenesis 2)
- Mir34c (microRNA 34c)
- Nusap1 (nucleolar and spindle associated protein 1)
- Pdzd2 (PDZ domain containing 2)
- Lgr4 (leucine-rich repeat-containing G protein-coupled receptor 4)
- Hoxc11 (homeobox C11)
- Rnf43 (ring finger protein 43)
- Ccl11 (C-C motif chemokine ligand 11)
- Hoxc10 (homeobox C10)
- Cpm (carboxypeptidase M)

Identifier: EMAPA:17528
Parent terms: part of skin; part of integument
Child terms with annotated genes: physiological umbilical hernia epidermis (10); limb epidermis (40); epidermis basal layer (110); epidermis spinous layer (35); epidermis granular layer (41); epidermis cornified layer (20); epidermis stratum lucidum (2); epidermis suprabasal layer (45); tail epidermis (1); periderm (34); epidermis intermediate layer (1); interfollicular epidermis (11)
